GO term: regulation of signal transduction
Species: Candidozyma auris
Database: Gene Ontology annotations
Description: Any process that modulates the frequency, rate or extent of signal transduction.
Identifier: GO:0009966
Parent terms: is a regulation of cell communication; is a regulation of signaling; is a regulation of response to stimulus
Regulates: regulates signal transduction
Child terms with annotated genes: regulation of G protein-coupled receptor signaling pathway (7); positive regulation of signal transduction (17); negative regulation of signal transduction (33); regulation of intracellular signal transduction (63); regulation of glucose mediated signaling pathway (4)
Aspect: biological process
Evidence codes: IEA electronic annotation

Genes annotated directly: acts upstream of or within, IEA (4):
- B9J08_001386
- B9J08_005235
- CJI97_001218
- CJI97_005317

Further genes annotated to more specific terms (70):
B9J08_000074 B9J08_000141 B9J08_000288 B9J08_000291 B9J08_000307 B9J08_000508 B9J08_000729 B9J08_000881 B9J08_000984 B9J08_001038 B9J08_001227 B9J08_001230 B9J08_001245 B9J08_001348 B9J08_001439 B9J08_001580 B9J08_001636 B9J08_001868 B9J08_002060 B9J08_002088 B9J08_002421 B9J08_002497 B9J08_002558 B9J08_003081 B9J08_003212
B9J08_003216 B9J08_003310 B9J08_003344 B9J08_003424 B9J08_003453 B9J08_003677 B9J08_003788 B9J08_003986 B9J08_004246 B9J08_004647 B9J08_004906 B9J08_004970 B9J08_005412 B9J08_005450 B9J08_005456 B9J08_005458 CDC25 CJI97_000066 CJI97_000229 CJI97_000417 CJI97_000443 CJI97_000511 CJI97_001847 CJI97_001965 CJI97_002365
CJI97_002395 CJI97_002429 CJI97_003287 CJI97_003380 CJI97_003385 CJI97_003860 CJI97_004068 CJI97_004097 CJI97_004128 CJI97_004722 CJI97_004775 CJI97_005019 CJI97_005282 ELM1 GCN5 GLC7 MKC1 PDE1 PDE2 RAS1
